Organism: Danio rerio
Source: Gene Ontology annotations
Aspect: cellular component
Evidence codes: IBA biological aspect of ancestor

Genes annotated directly (1):
- ctu1 (cytosolic thiouridylase subunit 1 homolog (S. pombe)): part of, IBA

GO term: cytosolic tRNA wobble base thiouridylase complex
A complex of two proteins involved in the thiolation of uridine 34 (U34) of tRNAs decoding two-family box triplets.
Identifier: GO:0002144
Parent terms: is a intracellular protein-containing complex; is a sulfurtransferase complex
